omega-amidase activity
Escherichia coli K-12, Gene Ontology annotations

Catalysis of the reaction: a monoamide of a dicarboxylic acid + H2O = a dicarboxylate + NH4+. Substrates include 2-oxosuccinamate and 2-oxoglutaramate, which get converted to oxaloacetate and 2-oxoglutarate, respectively.

Identifier: GO:0050152
Synonyms: w-amidase activity
Parent terms: is a hydrolase activity, acting on carbon-nitrogen (but not peptide) bonds, in linear amides
Child terms with annotated genes: 2-oxoglutaramate amidase activity (1)
Aspect: molecular function
Evidence codes: IDA direct assay; IEA electronic annotation; ISS sequence or structural similarity

Genes annotated directly (1):
- yafV (2-oxoglutaramate amidase): enables, IDA PMID:28373563; IEA; ISS
